Organism: Homo sapiens
Source: Enrichr library Virus-Host PPI P-HIPSTer 2020
Set type: human proteins that interact, or are predicted to interact, with a virus or viral protein
Resource: http://phipster.org/

Genes (450):
MYLK, YWHAH, PHKG1, NIM1K, CAMKK2, MINK1, FMNL1, JAK2, CCNYL1, SMAD3, IKBKB, PRKCB, HSPA4, ILK, LILRB1, PRSS3, DYRK3, LIMK2, HIPK3, ASAP1, TEC, ABL1, SIK3, MAP3K13, GLI1,
ALK, PLK4, NEK3, SQSTM1, GAK, CDKN2A, PNCK, STAT1, SRPK2, CDK11B, EPHB2, CDK20, GLIS3, PLEKHA7, MAPKAPK2, TTN, MAPK8IP1, KSR2, CDK4, MAST1, PTK6, CDK13, PRKCZ, STKLD1, ENAH,
PDGFRB, GRK7, EIF4A3, VRK3, PRKCG, RBL1, ACVR2B, RUNX1T1, SGK3, MAP3K2, STK24, RAF1, DIPK1C, PLK1, PRKD1, ROR1, HIPK4, SIK2, TRIB2, PHLPP1, FYN, MAP3K11, AURKC, BMPR2, ARHGEF11,
TTBK1, PRKACB, MAST4, CCNE1, RPS6KA3, AURKA, MARK4, CDK1, MAPK8IP3, TRIB3, EP300, HNRNPA2B1, CCNF, USP39, DCLK2, PSKH2, NEK6, IRS2, MAP2K5, CSK, DAPK2, YWHAB, LATS1, RSKR, ACVR1C,
GAB2, FGFR2, TSSK6, CAMK1D, YWHAZ, COQ8B, MAP2K2, PRKG2, PKN1, TSSK3, STK4, LMTK3, PRKCD, CHEK2, MAST3, GSK3B, EGFR, VCP, CSNK1G3, RPS6KC1, ULK2, NUAK1, HDAC1, PRKCA, MAP3K14,
NTRK1, SCYL1, RIPK4, PRKD2, NLK, MAP3K7, MAST2, CD28, BRCA1, OXSR1, PRKAB1, MAK, CSNK2B, MAPKAPK5, CSNK1A1, SIK1, MARK2, ARHGAP32, CDK10, PRKD3, GRK2, BRSK2, CCNP, PLK3, LIMK1,
SCYL2, PKN3, CCNB1, LCK, AAK1, GRB2, CLK2, NRBP2, KANK4, RBM24, STK33, DAPK1, PAK1, MAP3K1, STRADB, CDK5R1, ITK, ADGRG2, RAD23B, MAP4K3, ADCK1, YWHAG, SRMS, TEX14, MEF2A,
IKBKE, TBCK, PRKG1, CSNK2A3, NFKB1, SUMO2, CDC42, EZR, CCNG2, CSNK1A1L, ITGA4, STK32C, PRKY, PRKAA1, CCNG1, NEK10, HCK, SGK2, CELSR1, MARK1, CD8A, EPHA6, NFATC4, CHEK1, MEF2C,
EPHA5, ELAVL1, AKT2, FASLG, CTNNB1, KDR, PCK1, CDK14, DIPK1A, PASK, GRK5, EML5, PAK2, PRKAR2A, WASF1, JAK1, MAP3K5, COPB1, PXK, CCNL2, ARHGAP23, GIN1, NEK9, MYLK4, BRF2,
ERN2, PAICS, ESR1, PRKACA, ULK4, PDIK1L, CDK3, PSMD1, BCR, TAP2, MAP4K1, INSR, NRK, STK11, CDK8, APP, CCND1, CCND3, NPR1, MARK3, RIOK3, RPS6KA4, MAP3K4, MAP4K2, GRK1,
PKMYT1, CDK5R2, MYLK3, NUAK2, SRC, DCLK1, TSSK2, SNRK, ABL2, PDE4D, SHANK3, AKT1, CAMK1, SCYL3, RET, PAK4, CSNK1G1, HSF5, TESK1, MSN, PTK2, ANKEF1, STK26, RIPK3, GSK3A,
EML6, CSNK1G2, MAP3K3, PRKAB2, CDKL2, IRAK4, TXK, NEK4, SRPK1, EVL, STK25, PTPRR, COQ8A, RPS6KB1, CAB39, HIPK1, RHOA, CDK9, TRIB1, PRKCE, BRSK1, CDK5, SGK1, PTPN7, EPHA3,
RAB24, ULK3, STK32B, PKDCC, CAMKK1, LYN, LRRK2, CCNYL3, DYRK1A, SBK3, PSMD4, MAP2K3, CSNK2A1, MAPK1, PFKFB1, ATM, DIAPH1, FN1, CIT, CDK2, CHUK, CCNT1, RPS6KA2, PSKH1, TNK1,
MUSK, BAG3, HUNK, ITPR3, ARAF, MAPK7, DAPK3, MAPK15, PRKAR1B, PFAS, CCNA2, CCNY, TESK2, KIT, PTK2B, NEK7, COBL, MAPK4, ERBB2, TRIM28, CAMK2B, IRAK1, DAAM1, CABLES1, SIRT1,
MACF1, LILRB2, CABLES2, ATP1B1, ERBB3, BTK, MYLK2, ADRB2, RIPK1, ARHGEF4, MAPK14, CSNK1E, CDK7, ROCK1, CCNA1, PLS3, PRKCI, CAPN1, DIPK1B, PIM3, CAMK2A, FGFR1, DYRK1B, MAPK8, PDGFRA,
STK31, SUMO1, MAP3K8, HOXB2, PDPK1, TSSK4, KALRN, JAK3, STAT3, MAPK3, UBD, MASTL, SBK2, ADCK5, PRKAR2B, PDPK2P, CAMKV, VARS1, NOTCH1, SBK1, UBC, LTK, STK3, SSH2, DDX3X,
HSPA8, CTDP1, MAPK6, CSNK2A2, NRBP1, MAP2K7, TSSK1B, PHKG2, WEE2, TGFBR1, PLK2, CDK18, BARD1, TP53, MAPK11, PRKX, NDUFA9, BMX, MAP3K19, STK40, RPS6KA1, PIM1, RPS6KL1, MMS19, CUL1,
NEK5, EIF2AK2, BRAF, CCND2, IRS1, MKNK2, FLT1, PKM, IRS4, CTR9, LATS2, CDKL4, MYC, SFN, MAP3K10, GUCY2D, EPHA10, PRKCQ, STK32A, GRK4, YWHAQ, PIM2, YWHAE, RPL27A, MAP2K1

Gene set: Papiine alphaherpesvirus 2 tegument serine/threonine protein kinase (gene: UL13)
